Organism: Homo sapiens
Source: Harmonizome dataset GeneSigDB Published Gene Signatures
Set type: PubMedID
Association: gene-PubMedID associations by PubMedID of publication reporting gene signature
Measurement: association by data aggregation

Genes (322):
ZC3H12C, IFI27L2, ACKR1, FBLN5, CLCN7, C16orf89, LINC00473, HHEX, PTGDS, MCEE, MATR3, DEFA4, WDFY3-AS2, REV3L, FXYD1, RASSF5, NDRG2, SLC25A25, PHYHD1, LRRC70, FAM43A, GIMAP1, CES2, DST, GID4,
GAP43, MAGIX, DPYS, RHOU, RAB39B, TESC, AQP1, TBX18, PLAGL1, MEOX1, MAOA, HYCC1, CBLN4, AGAP11, PABIR3, NECTIN3, ICAM2, MAB21L1, ASPA, GAS2, MAST3, CR1, CNTNAP3B, RPS6KA3, B9D1,
PCM1, CACNA2D3, CLINT1, DUSP4, POU2F2, DXO, GIMAP6, TENT5A, EID3, P2RY14, STARD8, PTPRN2, GDPD5, KAZALD1, PM20D1, SLC35F1, MARK4, INVS, BHLHE41, CNR1, PRKCH, LRFN5, CIBAR1P1, RASA4, ADGRD2,
ARHGEF40, CNGA1, FCRL5, TLE4, RNF39, WNK3, CSGALNACT1, KIRREL1, NRG2, FLVCR1-DT, PLBD2, TFPI, TMPRSS2, CDKN1C, EEA1, PI16, PDLIM4, HGF, PSKH1, TAL1, SH3BGRL2, ITGA7, CDK10, JAM2, EMCN,
RERGL, ELOVL7, CYRIA, MAN1C1, MATN2, BTLA, MAPK11, CYYR1, N4BP2L2, F3, P2RY13, PLSCR1, FCGRT, VARS1, TMT1A, SLC25A27, MAP6, ADGRL3, PLCB1, RHOJ, PPP1R16B, PDE1C, MMRN2, PER1, SLCO3A1,
FZD4, MT1E, CDC14B, CDO1, KPNA5, PLCXD3, GPRASP1, EDNRB, AGFG1, CCND3, HMG20B, DELE1, NFKB2, RELN, COL4A3, TMEM143, SCARA5, ABI3BP, PGAP1, MAP1LC3C, PRRT1, MT2A, PADI2, GNG11, MVB12B,
MT1F, RNF180, GREB1, BEX5, TMEM100, CAVIN2, SOX17, PPP3CA, CD36, DNASE1L3, NOVA1, SYNPO2, DGKA, CCDC69, SLC35G2, ZNF781, HTR1E, LRRN3, ZNF385D, PECAM1, MAP4K1, ZFYVE28, MFAP4, LONRF1, CNST,
TMEM71, CCND2, MAN1A2, SHE, TTLL3, TRPC1, ZBTB16, WWP2, DRC11, GRIA1, RAB4B, ADH1C, PDE1A, CA11, SH2D3C, ABCA8, SAMD5, OLFM1, PLCB2, FXYD6, OSR1, FHL5, MAPRE3, PDE2A, APPL2,
MS4A6A, DCN, CEP85L, TMEM117, ETS2, CCR10, ANKRD29, NTRK3, SLC9A9, PLPP1, PCDHGC5, SLC35G1, ECSCR, MIR497, CRACR2A, SNRPN, NAV3, ITIH5, ADH1B, PDE4DIP, TGFBR2, HLA-E, PDE7B, IKZF3, SYN2,
CFD, CBX7, SCN7A, UBE4B, CLDN11, CST3, WNT16, FAM13A, MAML2, MMP23B, CNKSR2, TSHZ2, CHRDL1, RASIP1, RBMS3, MMRN1, CAPN3, ZNF846, BMP5, ADAMTS3, ME1, KLHL10, ITM2A, COXFA4L2, AKT3,
SMC1A, SHISA4, GRIA3, DNAH10, HIC1, SOD3, CIMAP3, ENPP2, FRMD8, TWIST2, DIPK2B, CFHR1, APOD, PRR3, NFKBIZ, RBPMS, CREB5, CLDN5, HHLA2, LEPR, RASD1, PRR16, CDC14A, RBPMS2, BOC,
FCER1A, HDAC9, ECRG4, IL33, TXNIP, SESN3, RIC3, PRELP, STIMATE, WLS, SPRY2, LPCAT4, POFUT2, RGS12, C6, FAXDC2, ARHGAP25, ASTN1, TSPAN7, JADE1, TAPT1, NLGN1, CD302, ABCB1, DNER,
MEOX2, SMAD9, PIK3R1, RSPO3, FHL1, PACRGL, NR2F1, NAP1L5, CFAP91, RTN1, CDC42EP5, CLEC2B, DMRT3, C7, KLF4, BIVM, SLC9B2, GNA14, ERG, GALNT12, FAM107A, RAMP3

Set: 18338247-SuppTable4B
Study: PMID:18338247
Link: http://genesigdb.org/genesigdb/signaturedetail.jsp?signatureId=18338247-SuppTable4B
